abnormal medial membrane band sterol distribution
Schizosaccharomyces pombe, PomBase single-locus phenotype annotations

A localization phenotype observed in the vegetative growth phase of the life cycle in which the distribution of sterols in the medial membrane band is abnormal.

Identifier: FYPO:0007586
Synonyms: abnormal medial membrane band sterol distribution during vegetative growth; abnormal medial membrane domain sterol distribution
Parent terms: is a abnormal plasma membrane sterol distribution

Genes whose perturbation gives this phenotype (1):
- cdc14 (SIN component Cdc14): cdc14-118 (amino_acid_mutation, Not assayed or wild type, microscopy) PMID:15517003
